# hexim1

Organism: Homo sapiens
Source: Harmonizome dataset GeneRIF Biological Term Annotations
Set type: biological term
Association: gene-biological term associations from literature-supported statements describing functions of genes
Measurement: association by literature curation

hexamethylene bis-acetamide inducible 1. Expression of this gene is induced by hexamethylene-bis-acetamide in vascular smooth muscle cells. This gene has no introns. [provided by RefSeq, Jul 2008] (NCBI Entrez Gene Database, 10614)

Genes (16):
HIF1A VEGFA SCNN1A AR CCNT2 HEXIM1 MDM2 HEXIM2 ATP1A1 NR3C1 CDK9 CCNT1 NPM1 TP53 TGFB1 RN7SK
